Compounds and their targets, Probes & Drugs
Organism: Homo sapiens

PD241626: MRGPRX4 (cellular pActivity 6.0)
PD241753: MRGPRX4 (cellular pActivity 6.0)
PD241164: MRGPRX4 (cellular pActivity 6.3)
PD241531: MRGPRX4 (cellular pActivity 6.3)
PD241644: MRGPRX4 (cellular pActivity 6.3)
PD241398: MRGPRX4 (cellular pActivity 6.92)
PD241257: MRGPRX4 (cellular pActivity 7.0)
PD241494: MRGPRX4 (cellular pActivity 7.0)
PD241532: MRGPRX4 (cellular pActivity 7.0)
PD241593: MRGPRX4 (cellular pActivity 7.0)
PD242306: MRGPRX4 (cellular pActivity 7.0)
PD241647: MRGPRX4 (cellular pActivity 7.24)
MRGPRX4 modulator-1: MRGPRX4 (cellular pActivity 7.77)
MRGPRX4 modulator-2: MRGPRX4 (cellular pActivity 7.82)
HEP-50768: MRGPRX4 (inverse agonist; biochemical pActivity 7.85)
PLAZOMICIN: MRM2 (inhibitor); RPSN (inhibitor)
PD233970: MSHC (biochemical pActivity 4.07)
PD059806: MSHC (biochemical pActivity 7.3); IRP2 (biochemical pActivity 7.01)
IHMT-MST1-39: MST1 (biochemical pActivity 4.64); STK4 (cellular pActivity 7.38)
PD083398: MST1R (biochemical pActivity 7.96; cellular pActivity 7.52); MET (biochemical pActivity 7.37; cellular pActivity 6.0)
ELEDOISIN: MT-ATP6 (biochemical pActivity 8.45); TACR2 (biochemical pActivity 7.82); TAC1 (biochemical pActivity 8.05)
OXYGEN: MT-CO1 (activator, agonist); NOX1 (activator, agonist)
compound 9 [Kumar et al., 2019]: MT-CO1 (biochemical pActivity 4.4); PTGS2 (inhibitor; biochemical pActivity 6.44); MT-CO2 (biochemical pActivity 6.43)
SI-10: MT-CO2 (biochemical pActivity 5.62); MT-CO1 (biochemical pActivity 5.54); NCOA3 (inhibitor)
ML212: MT-CYB (biochemical pActivity 4.55)
Inz-5: MT-CYB (biochemical pActivity 5.19)
ATOVAQUONE: MT-CYB (biochemical pActivity 5.73)
AZOXYSTROBIN: MT-CYB (biochemical pActivity 6.53)
KRESOXIM-METHYL: MT-CYB (biochemical pActivity 6.8)
ANTIMYCIN A: MT-CYB (biochemical pActivity 8.15)
PYRACLOSTROBIN: MT-CYB (biochemical pActivity 8.48)
compound 11c  [PMID: 30613327]: MT-CYB (inhibitor; biochemical pActivity 9.12)
WAY-353497: MT-ND1 (biochemical pActivity 4.99)
Fenpyroximate: MT-ND1 (biochemical pActivity 7.74)
NADH: MT-ND3 (binding agent); MT-ND2 (binding agent); MT-ND1 (binding agent)
PD217664: MTCA1 (biochemical pActivity 5.31); TPMT (biochemical pActivity 4.12); MTCA2 (biochemical pActivity 5.67)
PD210226: MTCA1 (biochemical pActivity 5.41); MTCA2 (biochemical pActivity 5.58)
PD095849: MTCA1 (biochemical pActivity 8.12); CA1 (biochemical pActivity 7.32); CA2 (biochemical pActivity 7.51)
ACEDOBEN: MTCA2 (biochemical pActivity 5.44); TSHR (biochemical pActivity 4.8); MTCA1 (biochemical pActivity 5.32)
PD218325: MTCA2 (biochemical pActivity 5.67); MTCA1 (biochemical pActivity 5.21)
